# carbon catabolite repression of transcription

Organism: Pseudomonas aeruginosa PAO1
Source: Gene Ontology annotations
Aspect: biological process
Evidence codes: IEA electronic annotation

A transcription regulation process in which the presence of one carbon source leads to a decrease in the frequency, rate, or extent of transcription of specific genes involved in the metabolism of other carbon sources. Carbon catabolite repression is a mechanism of genetic regulation which the accumulation of catabolites of one substance in the cell represses the formation of enzymes that contribute to the catabolism of other substances.

Complexes and other annotated entities (2):
- PAO1 CrcZ: involved in, IEA
- PAO1 P30: involved in, IEA

Identifier: GO:0045013
Synonyms: negative regulation of transcription by carbon catabolites
Parent terms: is a negative regulation of DNA-templated transcription; is a carbon catabolite regulation of transcription; is a carbon catabolite repression
